Organism: Homo sapiens
Source: Gene Ontology annotations
Aspect: biological process
Evidence codes: ISS sequence or structural similarity

Genes annotated directly (3):
- STAC3 (SH3 and cysteine rich domain 3): involved in, ISS
- STAC (SH3 and cysteine rich domain): involved in, ISS
- STAC2 (SH3 and cysteine rich domain 2): involved in, ISS

Further genes annotated to more specific terms (2):
CACNB3, NIPSNAP2

GO term: positive regulation of voltage-gated calcium channel activity
Any process that activates or increases the frequency, rate or extent of voltage-gated calcium channel activity.
Identifier: GO:1901387
Synonyms: activation of depolarization-activated voltage gated calcium channel activity; activation of depolarization-activated voltage-gated calcium channel; activation of depolarization-activated voltage-gated calcium channel activity; activation of voltage gated calcium channel activity; activation of voltage-dependent calcium channel activity; activation of voltage-gated calcium ion channel activity
Parent terms: is a regulation of voltage-gated calcium channel activity; is a positive regulation of cation channel activity
Child terms with annotated genes: positive regulation of high voltage-gated calcium channel activity (2)
